Organism: Rattus norvegicus
Source: Gene Ontology annotations
Aspect: molecular function
Evidence codes: IBA biological aspect of ancestor; IDA direct assay; IEA electronic annotation; ISO sequence orthology; ISS sequence or structural similarity

Genes annotated directly (10):
- Bcl2l1 (Bcl2-like 1): enables, IDA PMID:12097494
- Birc2 (baculoviral IAP repeat-containing 2): enables, IBA
- Birc5 (baculoviral IAP repeat-containing 5): enables, ISS; ISO
- Birc7 (baculoviral IAP repeat-containing 7): enables, IBA
- Gas6 (growth arrest specific 6): enables, ISS; IEA; ISO
- Naip5 (NLR family, apoptosis inhibitory protein 5): enables, IEA
- Naip6 (NLR family, apoptosis inhibitory protein 6): enables, IEA
- Nol3 (nucleolar protein 3): enables, IBA; ISO
- Tnfsf14 (TNF superfamily member 14): enables, IEA; ISO
- Xiap (X-linked inhibitor of apoptosis): enables, IBA

Genes annotated directly: enables, ISO (6):
Tnfaip8, Serpinb9, Prdx5, Prdx3, Cd27, Vil1

GO term: cysteine-type endopeptidase inhibitor activity involved in apoptotic process
Binds to and stops, prevents or reduces the activity of a cysteine-type endopeptidase involved in the apoptotic process.
Identifier: GO:0043027
Parent terms: is a cysteine-type endopeptidase regulator activity involved in apoptotic process
